autosomal recessive limb-girdle muscular dystrophy type 29
Rattus norvegicus, Alliance of Genome Resources disease annotations

An autosomal recessive limb-girdle muscular dystrophy characterized by onset of muscle weakness predominantly affecting the proximal lower limbs, although upper limb involvement also occurs that has material basis in homozygous or compound heterozygous mutation in the SNUPN gene on chromosome 15q24.

Identifier: DOID:0061134
Synonyms: LGMDR29; SNUPN DEFICIENCY MUSCULAR DYSTROPHY
Parent terms: is a autosomal recessive limb-girdle muscular dystrophy
Evidence codes: IEA electronic annotation

Associated genes (1):
- Snupn (snurportin 1): implicated via orthology, IEA based on SNUPN (Hsa)
